Organism: Homo sapiens
Source: Enrichr library Enrichr Users Contributed Lists 2020
Set type: gene lists contributed by users
Resource: https://maayanlab.cloud/Enrichr

Genes (217):
ABAT, ACADL, ACSM3, AKAP7, AKR7A2, AKR7A3, AKR7L, ALB, ALKAL2, ANPEP, ANXA9, AOX1, APLP1, APOBEC2, AQP1, AQP8, ARHGDIG, ATP4A, AZGP1, BACE1, BCAT1, BEGAIN, BEX1, BEX2, BICDL2,
BNIP3, BRSK2, BSPRY, BTG2, C5, C6, CA12, CA4, CAMK2N2, CBS, CCDC110, CCKBR, CEL, CELA2A, CELA2B, CELA3A, CELA3B, CFTR, CHAC1, CHGA, CHGB, CHRM3, CLPS, COCH, COMTD1,
COQ8A, CPA1, CPA2, CPB1, CSDC2, CTH, CTNND2, CTRB1, CTRB2, CTRC, CTRL, CUZD1, DAPL1, DCDC2, DHRS2, DLK1, DPEP1, ECHDC3, EGF, ENKD1, ENTPD3, EPB41L4B, EPHX2, EPO, ERICH5,
ERO1B, ERP27, EVA1A, FAM3B, FGL1, FITM1, FOXA3, FXYD2, G6PC2, GAMT, GATA4, GATM, GC, GCAT, GCG, GGT6, GJB1, GLS2, GMNN, GNMT, GP2, GPHA2, GPRC5C, GPT2, HID1,
HOGA1, HOMER2, HPN, HSD17B8, IAPP, IL22RA1, IMPA2, INS, JADE1, KANK4, KCNJ16, KCNJ8, KCNK3, KIF1A, KIRREL2, KLB, KLF15, KLK1, LGALS2, MAP3K21, MAP6D1, MAT1A, MKNK2, MLXIPL, MT1X,
MT2A, NEURL3, NOSIP, NPHS1, NPTX2, NPY, NR5A2, NRCAM, NRG4, NRTN, ONECUT1, P2RX1, PARD6A, PDIA2, PGBD5, PHGDH, PHYHIPL, PIWIL2, PLA2G1B, PM20D1, PNLIP, PNLIPRP1, PNLIPRP2, PPP2R2D, PRDX4,
PROX1, PRSS1, PRSS2, PRSS3, PRSS3P2, PSAT1, PSMD6, PWWP3B, RAB26, RAB3D, RBP1, RBPJL, REG1A, REG1B, REG3A, REG3G, RGN, RNF186, RORC, SCGN, SEC11C, SEL1L, SERPINA5, SERPINA6, SERPINI1,
SERPINI2, SFRP5, SIDT2, SLC16A10, SLC1A4, SLC25A15, SLC30A2, SLC30A8, SLC38A3, SLC38A5, SLC39A5, SLC3A1, SLC43A1, SLC4A4, SLC7A2, SMPDL3B, SPACA3, SPX, SST, STC2, STXBP6, SYBU, SYCN, SYTL1, TC2N,
TCEA3, TENT5C, TEX11, TM7SF2, TMED6, TMEM52, TMEM97, TPRN, TPST2, TRIM50, TTR, TTYH1, UGT2A3, VIPR2, VLDLR, VTCN1, ZBTB16

Gene set: down DEGS
